Organism: Homo sapiens
Source: Enrichr library DisGeNET
Set type: genes associated with a disease
Resource: https://www.disgenet.org

Genes (9):
MAPK14, PMS2, MLH1, ERBB2, MDK, GRPR, APC, MUTYH, MSH2

Gene set: Duodenal Cancer
